PFOCR Pathway Figure Associations 2024
Organism: Homo sapiens
Source: Harmonizome
Sets of genes/proteins extracted from pathway figures in research publications using optical character recognition, updated for 2024

PIM1, TF, TIMP1 (PMC2975945__F2; Characterization of the Human Pancreatic Islet Proteome by Two-Dimensional LC/MS/MS (Pathway Figure Optical Character Recognition, ))
BRAF, ELF4, RHEB, RICTOR, TSC1 (PMC3209670__F3; mTOR signaling pathway affected by pollen feeding or varroa parasitism (Pathway Figure Optical Character Recognition, ))
FOXO1, GSK3B, HMGB1, NLRP3, SOCS3, TLR4 (PMC10253382__F3; Anti-inflammatory pathways induced by baicalin (Pathway Figure Optical Character Recognition, ))
ARC, EEF2, EEF2K (PMC2615463__F1; Arc function in mGluR-LTD (Pathway Figure Optical Character Recognition, ))
APC, MT-CO1, MT-CO2, MYC, SAT1 (PMC2666541__F1; (panel A) ODC expression is regulated by a number of signaling pathways (Pathway Figure Optical Character Recognition, ))
GCLC, GCLM, GPX4, GSS, IDH2 (PMC2268661__F2; The diagram of GSH redox cycle (Pathway Figure Optical Character Recognition, ))
CCR2, FSCN1, HERC6, STAT1, XAF1 (PMC10197881__F9; Proposed mechanisms (Pathway Figure Optical Character Recognition, ))
JAK2, SOCS3, STAT3 (PMC10526378__F3; Angiogenesis in Lung Cancer: Understanding the Roles of Growth Factors (Pathway Figure Optical Character Recognition, ))
IFNG, IRF1, JAK2, STAT1 (PMC2767105__F2; Intracellular ascorbate (Asc) modulates redox-sensitive signaling pathways in microvascular endothelial cells during sepsis (Pathway Figure Optical Character Recognition, ))
FES, RHO, TEC (PMC10980228__F6; H. Model for the BCM mode of action (Pathway Figure Optical Character Recognition, ))
AXIN2, CTNNB1, GSK3B, LRP5, LRP6, MSC (PMC11351389__F3; Mechanistic Insights and Therapeutic Strategies in Osteoporosis: A Comprehensive Review (Pathway Figure Optical Character Recognition, ))
IRS1, MTOR, PI3 (PMC2258989__F6; Schematic presentation of the signaling pathway induced by HCV core protein for insulin resistance in human hepatocytes (Pathway Figure Optical Character Recognition, ))
BCR, CD19, CD28, ICOS (PMC3021368__F2; PI3K in immune system (Pathway Figure Optical Character Recognition, ))
CGAS, IFNB1, IRF3, TBK1 (PMC11039819__F2; Interplay between autophagy and cGAS-STING signaling and its implications for cancer (Pathway Figure Optical Character Recognition, ))
BMP2, BTC, EGFR, IRS2, MTOR, PI3 (PMC1934514__F4; Schema outlining the signaling mechanisms reported to be involved in GLP-1R-induced differentiation/neogenesis of pancreatic precursor cells, proliferation and in the prevention of apoptosis (Pathway Figure Optical Character Recognition, ))
ATF6, BDNF, CASP3, MTOR, TIAM1 (PMC3076924__F2; Targeting ligand-operated chaperone sigma-1 receptors in the treatment of neuropsychiatric disorders (Pathway Figure Optical Character Recognition, ))
ACY1, IRS1, IRS2 (PMC2596919__F2; Obesity and Free Fatty Acids (FFA) (Pathway Figure Optical Character Recognition, ))
CDK2, CDK4, CDK6 (PMC126171__F5; Different telomere damage signaling pathways in human and mouse cells (Pathway Figure Optical Character Recognition, ))
JAK2, LIF, STAT3 (PMC209479__F2; Inhibitory effects of SOCS-3 and SHP-1 on LIF-mediated gene expression (Pathway Figure Optical Character Recognition, ))
APC, CDC20, CDC26, CDH1, CHFR, PLK1 (PMC3061571__F2; Two different ubiquitin ligases control the stability of the Aurora-A and Polo-like kinases (Pathway Figure Optical Character Recognition, ))
CHPT1, MTOR (PMC10945329__F10; Exosomes generated from human adipose mesenchymal stem cells reduce hepatic fibrosis by suppressing the PI3K/Akt/mTOR signaling pathway and altering choline metabolism (Pathway Figure Optical Character Recognition, ))
APP, IL1B, NLRP3, TNF (PMC11045904__F2; Inflammatory signaling pathway involved in AD is depicted in the figure (Pathway Figure Optical Character Recognition, ))
IGF1, ILK, PDK1, PLD1, PTEN, TNF (PMC3143906__F3; Multiple factors and pathways affect insulin-like growth factor 1 (IGF1)-Akt signaling (Pathway Figure Optical Character Recognition, ))
EGF, RAC1, SGK1, SRC (PMC10486718__F1; Schematically representing the signal transduction and biological activities induced by androgen in ER-positive breast cancer cells (Pathway Figure Optical Character Recognition, ))
BAD, CDC42, MT-CO2, DAO (PMC10865661__F15; Apium extract alleviates indomethacin-induced gastric ulcers in rats via modulating the VEGF and IKKB/NFKB p65 signaling pathway: insights from in silico and in vivo investigations (Pathway Figure Optical Character Recognition, ))
FRS2, FYN, SHE (PMC2567408__F8; NCAM upregulation leads to a functional switch (Pathway Figure Optical Character Recognition, ))
BAX, GLI1, H2AX, PTCH1, SHH, SMO (PMC11351712__F7; Graphical abstract (Pathway Figure Optical Character Recognition, ))
ACLY, CIC, PDK1, RET (PMC10987323__F9; MtETC in M1 macrophage polarization (Pathway Figure Optical Character Recognition, ))
HMGB1, RELA, RELB (PMC11016256__F3; Advances in the Study of Non-Coding RNA in the Signaling Pathway of Pulmonary Fibrosis (Pathway Figure Optical Character Recognition, ))
DUSP14, FGF7, MAP2, RAC2, TRO, YWHAZ (PMC3170448__F5; Simply comparing and contrasting the expression patterns of perturbed genes was inadequate for deciphering the MAPK pathway response dynamics (Pathway Figure Optical Character Recognition, ))
